Organism: Candida albicans SC5314
Source: Gene Ontology annotations
Aspect: molecular function
Evidence codes: IBA biological aspect of ancestor; IDA direct assay

Genes annotated directly (1):
- CPP1: enables, IDA PMID:9398674; IBA

GO term: MAP kinase tyrosine/serine/threonine phosphatase activity
Catalysis of the reaction: MAP kinase serine/threonine/tyrosine phosphate + H2O = MAP kinase serine/threonine/tyrosine + phosphate.
Identifier: GO:0017017
Synonyms: dual-specificity MAP kinase phosphatase activity
Parent terms: is a protein tyrosine/serine/threonine phosphatase activity; is a MAP kinase phosphatase activity
